Transcription factor: FOXP1 (forkhead box P1)
Species: Homo sapiens
Database: ChEA3 tissue library, hematopoietic
Content: genes co-expressed with the factor in samples of this tissue

Co-expressed genes (300):
RP11-268G12.2, SYT14, ASB15, LINC02914, POU5F1P7, RP11-408E5.4, KNG1, AC010980.2, FAM228B, APLP1, RP11-460B17.1, HYAL4, RP11-325O24.2, IGHVII-30-43, NSUN5P1, CETN1, SYTL2, AP3B2, GGNBP2, PNLIPRP1, CTD-2522B17.8, EFCAB3, CCDC90B, RP11-707M1.9, FRG2IP,
FBXO15, MTND1P35, RPL3L, RP11-417J1.3, RP11-54J7.2, AP000859.4, RP13-157F18.2, EPHX4, FGF1, RP11-41L14.1, ITPRID1, CYP3A5, OR2P1P, RP11-624J6.2, CDY11P, RPS28P1, RP11-541M12.3, RP5-884M20.4, OR7E85P, RP11-443C10.3, COPS7B, KRTAP23-1, RP11-154D9.1, OR5AC1, RP1-172I22.1,
LRRC30, OR1P1, OR4A19P, KRTAP11-1, RP11-521P1.1, RP11-340C20.3, RP11-753C18.8, RDH16, LL22NC03-24A12.8, RP13-77O11.12, MTND4LP20, IGLJ5, AC093084.1, ACE3P, RP13-644M16.3, ACTRT2, VN1R28P, KRTAP10-13P, SLC20A1P2, NDUFS5P6, SPACA1, LSM3P5, RP13-225O21.5, LARP7P4, RP11-366M4.18,
MRPS5, OR5B12, OR2H1, OR8D2, RP11-448K10.1, OR10H4, CTD-2151A2.2, IP6K3, MTCO2P15, RP5-1115A15.2, RP11-402P6.9, AC134915.1, AP001425.14, KLK8, PHKG1P2, RP11-228G3.1, GALNS, ANP32BP2, CTC-518B2.8, OR5BN2P, FOXL2NB, NRP1, RP1-85D24.3, TCP11X2, SPTLC3,
RP11-799D4.1, RP11-96J15.1, OR2E1P, RCC2P1, OR5H3P, VTA1P1, LY6D, HMGN2P4, FBXL18, ABCA9, FBXO48, CTD-2183H9.7, ABHD17AP9, RP11-710E1.1, PACRG, RBMY2NP, OR4A8, ADGRD2, RP11-402P6.15, HOXD11, OR51B8P, RP11-42L13.3, PRSS3P5, RP11-84O12.3, PGAM1P1,
OR10J4, RP11-19P22.2, KRTAP24-1, SDHCP1, RBMXP2, STOML1, CTD-2503O16.3, TMPRSS15, BRS3, SPINK14, RP11-570L14.1, RP11-536C10.3, RP5-1055C14.6, AMN1, CDADC1, RGS8, ZFAT, NDUFB9P1, TRAV24, RARB, RNF138P2, TPST2P1, ZNF736P2Y, MTCO3P31, SEMA3E,
ERVFRD-1, RARRES2P6, OR10Q1, TNFRSF19, GPR37L1, RP11-87O11.1, MYOD1, CHST12, RP11-509P12.1, RP1-85D24.2, RP11-681L4.2, RP11-221H10.1, KRTAP10-3, GTF2A1L, GAGE12E, OR5AZ1P, ZNF385D, CTD-2007F2.1, AC011999.1, AP000438.4, RP11-153I24.5, RP11-206P5.2, H3-4, CTD-2515C13.1, CPXM2,
CYCSP39, RP3-419C19.3, RP3-340B19.5, FOXE3, ABHD1, RP11-432I13.6, TRIM60P13, TTC1, KRTAP12-1, SRARP, HMGN1P6, SLC22A25, KIF6, OR8B4, RP11-606M12.1, AC008265.2, NWD1, RBM22P13, RP11-109E12.4, RP11-573C10.1, IRAK2, RP11-111M22.2, OR2Y1, AC073333.1, SRIP2,
SPDYE1, RP11-123J14.1, CCDC140, ZNF589, UVRAG, AF121897.4, HSD17B1, TRAV36DV7, CUBNP2, CTD-2049O17.1, EMP2, MAGEA5P, HSPA8P13, DLGAP2, OR4Q1P, CYP46A1, CH17-78J1.1, CTD-2503O16.1, ZNF705A, HNRNPRP2, RP11-511B7.1, SPDYE21, TRIM51CP, ZNF471, CEACAM16,
PMP2, POM121L3P, VN1R71P, SKINT1L, ELOA3DP, RP11-357J22.1, RP4-725K1.1, RP11-1003J3.1, XIRP2, OR51H2P, ARHGEF10, KRT8P6, TRIML1, RP11-718B12.1, RP11-338O1.3, RP11-646I6.3, CNDP1, COX6B1P7, RP11-12A20.7, RP1-85D24.1, XXBAC-B476C20.11, RP11-168J5.2, FRAS1, ZNF407, AFM,
PRAMEF5, RP11-807H22.6, TAC1, SLC35E3, C4orf36, OR52K2, MTCYBP28, RP13-643D4.1, AC087163.2, CCDC141, PDLIM1P1, STRA8, RP11-1281K21.9, ADGRE1, IFT22, AC087499.7, ARHGAP42P3, COMMD4, RP11-241F15.5, TMEM266, ERBB2, RP11-374M1.9, OR51S1, CIBAR2, NCKAP1,
AP002962.1, ZNF70, POM121L4P, TBX6, MTCO2P9, RP11-641C17.4, MTCYBP7, GALNTL5, TSPY13P, ASCL5, ERVV-2, TNFRSF9, TMEM212, ZNF285, GSDMA, HNRNPKP5, ZNF486, SRIP3, RP11-440D17.5, RP11-551L14.4, DEPDC1B, TMEM53, BICRA, MIPOL1, VGLL3
